# glucokinase activity

Organism: Sus scrofa
Source: Gene Ontology annotations
Aspect: molecular function
Evidence codes: IBA biological aspect of ancestor; IEA electronic annotation; ISS sequence or structural similarity

Catalysis of the reaction: ATP + D-glucose = ADP + D-glucose-6-phosphate.

Genes annotated directly (4):
- HK1 (hexokinase 1): enables, IBA
- HK2 (hexokinase 2): enables, IBA; IEA; ISS
- HK3 (hexokinase 3): enables, IBA
- HKDC1 (hexokinase domain containing 1): enables, IBA; IEA

Identifier: GO:0004340
Parent terms: is a hexokinase activity
